Set: C complex spliceosome (human)
Species: Homo sapiens
Database: Enrichr library CORUM
Set type: subunits of a protein complex or assembly
Resource: http://mips.helmholtz-muenchen.de/genre/proj/corum/

Genes (80):
- PPIL3 (peptidylprolyl isomerase like 3)
- DDX23 (DEAD-box helicase 23)
- DHX35 (DEAH-box helicase 35)
- PLRG1 (pleiotropic regulator 1)
- HNRNPH1 (heterogeneous nuclear ribonucleoprotein H1)
- HNRNPF (heterogeneous nuclear ribonucleoprotein F)
- HNRNPA2B1 (heterogeneous nuclear ribonucleoprotein A2/B1)
- WDR83 (WD repeat domain 83)
- SF3B2 (splicing factor 3b subunit 2)
- LSM2 (LSM2 homolog, U6 small nuclear RNA and mRNA degradation associated)
- HNRNPU (heterogeneous nuclear ribonucleoprotein U)
- PNN (pinin, desmosome associated protein)
- AQR (aquarius intron-binding spliceosomal factor)
- MTREX (Mtr4 exosome RNA helicase)
- CRNKL1 (crooked neck pre-mRNA splicing factor 1)
- SNRPB2 (small nuclear ribonucleoprotein polypeptide B2)
- CWC22 (CWC22 spliceosome associated protein)
- U2AF1 (U2 small nuclear RNA auxiliary factor 1)
- MAGOH (mago homolog, exon junction complex subunit)
- SYF2 (SYF2 pre-mRNA splicing factor)
- DDX41 (DEAD-box helicase 41)
- DDX5 (DEAD-box helicase 5)
- EFTUD2 (elongation factor Tu GTP binding domain containing 2)
- CDC5L (cell division cycle 5 like)
- FRG1 (FSHD region gene 1)
- HNRNPA1P7 (heterogeneous nuclear ribonucleoprotein A1 pseudogene 7)
- RBM8A (RNA binding motif protein 8A)
- SNRNP40 (small nuclear ribonucleoprotein U5 subunit 40)
- ALYREF (Aly/REF export factor)
- SNRPA1 (small nuclear ribonucleoprotein polypeptide A')
- PRPF8 (pre-mRNA processing factor 8)
- SF3A2 (splicing factor 3a subunit 2)
- HNRNPC (heterogeneous nuclear ribonucleoprotein C)
- XAB2 (XPA binding protein 2)
- SYNCRIP (synaptotagmin binding cytoplasmic RNA interacting protein)
- PABPC1P4 (poly(A) binding protein cytoplasmic 1 pseudogene 4)
- SNRPD3 (small nuclear ribonucleoprotein D3 polypeptide)
- SNRPD2 (small nuclear ribonucleoprotein D2 polypeptide)
- CWC15 (CWC15 spliceosome associated protein)
- LOC100132779
- SNW1 (SNW domain containing 1)
- SF3B3 (splicing factor 3b subunit 3)
- PPIE (peptidylprolyl isomerase E)
- RALY (RALY heterogeneous nuclear ribonucleoprotein)
- CDC40 (cell division cycle 40)
- DHX8 (DEAH-box helicase 8)
- HNRNPM (heterogeneous nuclear ribonucleoprotein M)
- SF3B1 (splicing factor 3b subunit 1)
- RBM22 (RNA binding motif protein 22)
- SLU7 (spliceosome associated SLU7)
- SNRPB (small nuclear ribonucleoprotein polypeptides B and B1)
- PRPF19 (pre-mRNA processing factor 19)
- RBMX (RNA binding motif protein X-linked)
- LOC100130932
- PPIL1 (peptidylprolyl isomerase like 1)
- GPATCH1 (G-patch domain containing 1)
- ZCCHC8 (zinc finger CCHC-type containing 8)
- LSM3 (LSM3 homolog, U6 small nuclear RNA and mRNA degradation associated)
- SF3A1 (splicing factor 3a subunit 1)
- LOC653889
- SNRPE (small nuclear ribonucleoprotein polypeptide E)
- SRRM1 (serine and arginine repetitive matrix 1)
- PPWD1 (peptidylprolyl isomerase domain and WD repeat containing 1)
- SF3A3 (splicing factor 3a subunit 3)
- HNRNPK (heterogeneous nuclear ribonucleoprotein K)
- EIF4A3 (eukaryotic translation initiation factor 4A3)
- CACTIN (cactin, spliceosome C complex subunit)
- SART1 (spliceosome associated factor 1, recruiter of U4/U6.U5 tri-snRNP)
- LOC653155
- DHX38 (DEAH-box helicase 38)
- HNRNPA3 (heterogeneous nuclear ribonucleoprotein A3)
- CWC27 (CWC27 spliceosome associated cyclophilin)
- TFIP11 (tuftelin interacting protein 11)
- LOC100129492 (small nuclear ribonucleoprotein Sm D1 pseudogene)
- SNRPF (small nuclear ribonucleoprotein polypeptide F)
- LOC652147
- SRSF1 (serine and arginine rich splicing factor 1)
- ESS2 (ess-2 spliceosome associated protein)
- HNRNPR (heterogeneous nuclear ribonucleoprotein R)
- ISY1 (ISY1 spliceosome associated protein)
